# BIX-01294

Organism: Homo sapiens
Source: Harmonizome dataset DGIdb Drug Targets 2026
Set type: drug
Association: protein-drug associations by data aggregation and curation
Measurement: association by data aggregation

Genes (8):
- EHMT1 (euchromatic histone lysine methyltransferase 1)
- MTOR (mechanistic target of rapamycin kinase)
- FEN1 (flap structure-specific endonuclease 1)
- SMAD3 (SMAD family member 3)
- ATXN2 (ataxin 2)
- ATAD5 (ATPase family AAA domain containing 5)
- IDH1 (isocitrate dehydrogenase (NADP(+)) 1)
- EHMT2 (euchromatic histone lysine methyltransferase 2)

Link: https://dgidb.org/results?searchType=drug&searchTerms=BIX-01294
